Organism: Homo sapiens
Source: Gene Ontology annotations
Aspect: biological process
Evidence codes: IEA electronic annotation

Genes annotated directly (3):
- SLC15A1 (solute carrier family 15 member 1): involved in, IEA
- SLC15A2 (solute carrier family 15 member 2): involved in, IEA
- SLC15A4 (solute carrier family 15 member 4): involved in, IEA

Further genes annotated to more specific terms (13):
SLC15A3, MGST1, GJA1, SLC25A39, SLC13A3, ABCB9, ABCC1, NHERF1, ABCC4, CTNS, ABCC5, MFSD1, SLC25A40

GO term: oligopeptide transport
The directed movement of oligopeptides into, out of or within a cell, or between cells, by means of some agent such as a transporter or pore. Oligopeptides are molecules that contain a small number (2 to 20) of amino-acid residues connected by peptide linkages.
Identifier: GO:0006857
Parent terms: is a peptide transport; is a nitrogen compound transport
Child terms with annotated genes: oligopeptide transmembrane transport (14); dipeptide transport (5); tripeptide transport (11)
